Gene set: Somatotropin Deficiency
Species: Homo sapiens
Database: Enrichr library GeDiPNet 2023
Set type: genes associated with a disease
Resource: http://gedipnet.bicnirrh.res.in/

Genes (76):
- ADAT3 (adenosine deaminase tRNA specific 3)
- AGPAT2 (1-acylglycerol-3-phosphate O-acyltransferase 2)
- ALMS1 (ALMS1 centrosome and basal body associated protein)
- ARNT2 (aryl hydrocarbon receptor nuclear translocator 2)
- BSCL2 (BSCL2 lipid droplet biogenesis associated, seipin)
- BTK (Bruton tyrosine kinase)
- CAV1 (caveolin 1)
- CAVIN1 (caveolae associated protein 1)
- CDKN1C (cyclin dependent kinase inhibitor 1C)
- CHD7 (chromodomain helicase DNA binding protein 7)
- DCAF17 (DDB1 and CUL4 associated factor 17)
- EIF2S3 (eukaryotic translation initiation factor 2 subunit gamma)
- FANCI (FA complementation group I)
- FLNB (filamin B)
- FOS (Fos proto-oncogene, AP-1 transcription factor subunit)
- GH1 (growth hormone 1)
- GHR (growth hormone receptor)
- GHRHR (growth hormone releasing hormone receptor)
- GHSR (growth hormone secretagogue receptor)
- GLI2 (GLI family zinc finger 2)
- GLI3 (GLI family zinc finger 3)
- GMNN (geminin DNA replication inhibitor)
- GNAS (GNAS complex locus)
- H19 (H19 imprinted maternally expressed transcript)
- HERC2 (HECT and RLD domain containing E3 ubiquitin protein ligase 2)
- HESX1 (HESX homeobox 1)
- IARS2 (isoleucyl-tRNA synthetase 2, mitochondrial)
- IGF2 (insulin like growth factor 2)
- KATNIP (katanin interacting protein)
- KMT2A (lysine methyltransferase 2A)
- LEPR (leptin receptor)
- LHX3 (LIM homeobox 3)
- MAGEL2 (MAGE family member L2)
- MARS2 (methionyl-tRNA synthetase 2, mitochondrial)
- MKRN3 (makorin ring finger protein 3)
- MKRN3-AS1 (MKRN3 antisense RNA 1)
- NDN (necdin, MAGE family member)
- NFKB2 (nuclear factor kappa B subunit 2)
- NPAP1 (nuclear pore associated protein 1)
- PCSK1 (proprotein convertase subtilisin/kexin type 1)
- PDE4D (phosphodiesterase 4D)
- PITX2 (paired like homeodomain 2)
- PNPLA6 (patatin like domain 6, lysophospholipase)
- POLE (DNA polymerase epsilon, catalytic subunit)
- POLR3A (RNA polymerase III subunit A)
- POMC (proopiomelanocortin)
- POU3F4 (POU class 3 homeobox 4)
- PPARG (peroxisome proliferator activated receptor gamma)
- PREPL (prolyl endopeptidase like)
- PRKAR1A (protein kinase cAMP-dependent type I regulatory subunit alpha)
- PWAR1 (Prader Willi/Angelman region RNA 1)
- PWRN1 (Prader-Willi region non-protein coding RNA 1)
- RBM28 (RNA binding motif protein 28)
- RFWD3 (ring finger and WD repeat domain 3)
- RNPC3 (RNA binding region (RNP1, RRM) containing 3)
- SEMA3E (semaphorin 3E)
- SHH (sonic hedgehog signaling molecule)
- SIN3A (SIN3 transcription regulator family member A)
- SLC29A3 (solute carrier family 29 member 3)
- SLC7A7 (solute carrier family 7 member 7)
- SMC1A (structural maintenance of chromosomes 1A)
- SNHG14 (small nucleolar RNA host gene 14)
- SNORD115-1 (small nucleolar RNA, C/D box 115-1)
- SNORD116-1 (small nucleolar RNA, C/D box 116-1)
- SNRPN (small nuclear ribonucleoprotein polypeptide N)
- SOX3 (SRY-box transcription factor 3)
- SRD5A3 (steroid 5 alpha-reductase 3)
- STAT5B (signal transducer and activator of transcription 5B)
- STX16 (syntaxin 16)
- TBCE (tubulin folding cofactor E)
- TBX2 (T-box transcription factor 2)
- THOC2 (THO complex subunit 2)
- TMEM67 (transmembrane protein 67)
- TP63 (tumor protein p63)
- VPS13B (vacuolar protein sorting 13 homolog B)
- WASHC5 (WASH complex subunit 5)
